Benign Ovarian Neoplasm
Homo sapiens, DisGeNET, all sources

UMLS: C0004997
Class: Neoplastic Process

Score below 0.1, mostly text-mined (72):
MUC16, TP53, BRCA1, MUC1, MACC1, ALDH1A1, AMH, BAGE, CCND1, BDNF, CDKN2A, CLIC1, CRP, CS, CTNND1, NQO1, MEGF8, EGFR, ERBB2, FOLR1, MTOR, GAST, GPR4, HIF1A, HLA-G,
HMGB1, HSPA5, IFNG, CCN1, IL6ST, IL7, IL10, IL11RA, IL16, IL17A, ILK, KRAS, MET, NEU1, GNE, OPCML, LGMN, PRSS3, SHBG, SLC2A3, SLC2A4, NKX2-1, XPO1, IER3, SELENBP1,
NEURL1, LRPPRC, NES, KDM5B, HPSE, RASSF1, VSIG4, EPB41L3, DKK4, CD274, EGFL7, VTA1, SOHLH2, RMI1, FHDC1, MIR20A, MIR200A, MIR200B, MIR200C, MIR133B, MIR338, LINC02605
